Disease: WHIM Syndrome
Species: Homo sapiens
Database: Rat Genome Database disease ontology annotations
Identifier: DOID:9004715
Synonyms: warts, hypogammaglobulinemia, infections, and myelokathexis; warts, hypogammaglobulinemia, infections, and myelokathexis syndrome; warts-hypogammaglobulinemia-infections-myelokathexis syndrome; WHIM; WHIMS
Parent terms: is a neutropenia; is a primary immunodeficiency disease
Child terms with annotated genes: WHIM syndrome 1 (1)
Evidence codes: IAGP association of genotype and phenotype

Genes annotated directly (1):
- CXCR4 (C-X-C motif chemokine receptor 4): IAGP from ClinVar; IAGP from ClinVar PMID:10400757; IAGP from ClinVar PMID:11408611; 6 more
